negative regulation of ATP-dependent activity
Candida parapsilosis CDC317, Gene Ontology annotations

Any process that stops or reduces the rate of an ATP-dependent activity.

Identifier: GO:0032780
Synonyms: down regulation of ATPase activity; down-regulation of ATPase activity; downregulation of ATPase activity; negative regulation of adenosinetriphosphatase activity; negative regulation of ATPase activity
Parent terms: is a regulation of ATP-dependent activity; is a negative regulation of molecular function
Aspect: biological process
Evidence codes: IEA electronic annotation

Genes annotated directly (1):
- CPAR2_105160 (uncharacterized protein): acts upstream of or within, IEA
